Gene list: PMC9545041-PCMR-35-517-s005.xlsx-WGCNA modules-Up Green
Species: Homo sapiens
Database: Enrichr library Rummagene signatures
Study: PMC9545041
Set type: gene sets mined from supplementary tables of open-access papers
Resource: https://rummagene.com/

Labelled up (43):
ABHD3 ACADSB ADIPOR2 AFF1 BORCS5 CBX4 CDYL CGGBP1 DHRS11 DOCK9 DZIP3 ENOPH1 EYA3 GPR180 HLTF HSPH1 ILRUN KIT LRCH1 MIPEP NUDT15 NUP58 OMA1 PECR POLR1D
PRKCD RCBTB1 RFC3 RNF6 SLC25A15 SLC25A30 SPART TGDS TIGAR TMEM170B UBE2G2 URB1 USP12 VARS2 WASHC2A WASHC2C WRNIP1 XPO4
